Organism: Drosophila melanogaster
Source: Alliance of Genome Resources disease annotations
Evidence codes: IEA electronic annotation

Associated genes (1):
- Tbc1d8-9 (TBC1 domain family member 8/9): implicated, CEA (P{TRiP.HMS00722}unspecified) PMID:31732614; CEA (M{UAS-mTbc1d8b.HA}unspecified) PMID:36137753; CEA (M{UAS-mTbc1d8b.T779S.HA}unspecified) PMID:36137753; 7 more | implicated via orthology, IEA based on TBC1D8B (Hsa), Tbc1d8b (Mmu)

Shown not to apply (1):
- Tbc1d8-9 : not implicated, CEA (M{UAS-mTbc1d8b.R764C.HA}unspecified) PMID:36137753

Disease: nephrotic syndrome type 20
A familial nephrotic syndrome that has material basis in X-linked renal disorder characterized by onset of steroid-resistant nephrotic syndrome and proteinuria in the first years of life in affected males.
Identifier: DOID:0070357
Synonyms: NPHS20; TBC1D8B-RELATED CONDITION
Parent terms: is a familial nephrotic syndrome
